Organism: Homo sapiens
Source: ChEA3 tissue library, urinary
Content: genes co-expressed with the factor in samples of this tissue

Co-expressed genes (300):
TSPOAP1, SLC22A17, SPPL2B, CDK10, PCED1A, EBF4, DTX3, YJU2B, ZSCAN1, AC009336.19, PAX2, MYO15B, DMPK, WASH2P, HEXD, ZNF467, PPP1R12C, PHF1, PTOV1, HOXD9, PACS2, SPSB3, CRTC1, SEMA6C, HIP1R,
MIB2, CHKB, GIGYF1, PRSS50, GABBR1, ATG4B, MATCAP1, HOXD4, GRIK5, LENG8, HDAC6, LRCH4, RTL5, FGF17, NAB2, B4GALNT4, MAN2C1, RHPN1, REC8, EVL, GPR173, ZNF135, AGER, SHC2, ADAMTS10,
BCAM, FBN3, DENND6B, CRELD1, CLSTN3, SEMA3B, TAF1C, TCF25, LTBP3, PTMS, CACNA1H, APBB3, C20orf96, SH2B1, SIX5, PRRT2, PALM, CROCC, DNM1, JUND, MXRA8, ERF, ARHGAP33, SLC25A29, ULK1,
DDAH2, IL11RA, UBALD1, ZBTB46, IFT140, PILRB, CASP9, WDR86, OBSL1, VASN, PABPN1, NFATC4, SMARCD3, PLEKHG2, MZF1, AKAP8L, ARHGAP4, EXD3, EGFL8, SSBP4, CPAMD8, LRRC4B, WDR13, TSC2, HOXB5,
COL9A2, SYNGAP1, NINL, IP6K2, MST1, DLG4, LTBP4, SMO, SCNN1D, WASH3P, PCDHGC3, PLA2G4B, PLEKHA4, ANO8, EMID1, RARA, ARHGEF17, TMEM259, TNS2, PKDCC, CCDC154, TMEM178A, FIZ1, ABCA2, KNDC1,
LRRC75B, RP11-231C14.4, TCEA2, PLA2G6, SGSM2, SLC2A11, TBKBP1, CYTH2, NPEPL1, NPIPA1, FAM193B, NR2F1, PER1, HOOK2, SNRNP70, NPIPB11, UBXN11, HOXD10, GTF2IRD2B, CLASRP, SAMD11, SSBP3, RING1, ECHDC2, RAB11B,
ZNF76, COL26A1, PPP6R2, SOBP, PCBP4, TRABD2B, LCAT, WASH7P, ZNF517, ATN1, HOXC10, CTSF, CDK5RAP3, SEMA4C, HOXC6, CCNL2, GGA1, ST6GALNAC4P1, TBC1D17, ADGRL1, QTRT1, RFX1, IZUMO4, PCGF2, EFS,
MAGED4B, BGLAP, RUSF1, SIN3B, SCX, PNKP, WDR6, IQCN, ABTB1, ADAMTS13, MAMDC4, GAL3ST3, CIRBP, TEAD2, PLXNB1, CDK11A, MAPK8IP3, COL11A2, TRPM5, CDH24, ATAT1, POLM, PIGQ, KCNC3, NCKAP5L,
HOXC5, ZNF362, CRIP2, FHIP2B, ELFN1, NISCH, TTC28, C1QTNF12, LUC7L, MDK, ITM2C, RHOT2, SOCS5P2, SLC27A1, CAPN10, INAFM1, BOC, USP20, AKAP17A, PCSK4, MMP23B, MT-ND1, PI4KAP2, NXF1, INPPL1,
FAM156B, RP11-213G2.5, BAHCC1, SPATA20, NOXA1, UNCX, KLC4, NLGN2, RGL3, OXER1, ITGA8, BBS1, CRB2, NOP53, SALL1, COL9A1, MAP2K7, CCDC92, CCDC40, HSPA12B, HOXA5, TMEM8B, CNTFR, PDE6B, GDNF,
FOXC2, SPOCK2, LAG3, MEIS3, ROR2, DNALI1, NRXN2, HOXB6, PLPPR3, RFNG, EFEMP2, SRF, ACAP3, MTMR9LP, FO538757.1, KLHL14, LUC7L3, TMEM94, FCGRT, HOXB3, ISYNA1, ENDOV, COL18A1, HOXC4, DPP6,
SPACA6, INTS15, UPF3A, KIF12, RP11-1212A22.4, CEACAM19, GTF2IRD1, NOVA1, UCKL1, AC138969.4, WT1, USF2, ZDHHC1, EVA1B, VPS28, CEP164, ZNF516, NHERF2, ABCD4, WBP1, EPOR, RGL2, ZFYVE27, KB-1269D1.8, MEX3A

Transcription factor: ZSCAN18 (zinc finger and SCAN domain containing 18)
